HT29 LARGE INTESTINE
Homo sapiens, Enrichr library Cancer Cell Line Encyclopedia

Set type: genes highly expressed in a cancer cell line relative to other lines
Resource: https://portals.broadinstitute.org/ccle/home

Genes (120):
PPP1R37, ADAM3A, VSIG2, CIMIP2C, NOXO1, ABCA2, TPPP3, SBSPON, CRACR2B, GABRP, RASSF7, ESAM, TMUB1, GJC2, LIMS2, CALML4, GUCA2A, LGALS4, SAMD12, CA9, FAM3D, FAM149A, PAQR5, REG4, MYRFL,
XKRX, AKR7A3, SHH, U2AF2, LYZ, DIP2C-AS1, APOH, USH1C, CFTR, KLK11, GIPC2, SNCG, SLC44A4, SULT2B1, MUC5AC, ANXA13, IL22RA1, ATP6V1B1, NMUR2, LOC100132356, DHRS11, UPF2, SPACA4, NTSR1, SAMD10,
GCNT3, TSNARE1, NR0B2, EPS8L3, FA2H, SLC38A11, SPINK1, HCAR1, SRC, HOTTIP, IL36R, BCAS1, POF1B, MRPL13, KRT20, ADAP1, SPHK2, LOC100133311, PRSS30P, LOC100130502, HOTAIR, CAPN12, FFAR4, KLC4, MYOM3,
LOC100506088, SFTA2, HOXA11-AS, TBX10, TM4SF4, HOXB9, XK, CYP3A5, CARD9, AQP5, CAPN8, LOC100289255, F5, AGR3, NYNRIN, HHLA2, CHRAC1, LIPE, SLC23A3, HOXA11, DGCR11, TTC22, MOGAT3, CLRN3, CLEC3A,
REN, ALPK3, LIME1, RHBDF1, CREB3L1, UGT1A8, HOXB8, AIFM3, CCDC198, PHGR1, SEMA4G, TRIM31, TPPP, LGALS2, NOX1, POU2AF3, FER1L4, ZNF524, CDHR5, RPL28
